# protein/peptide modification: decreased (valproic acid)

Organism: Saccharomyces cerevisiae S288C
Source: Saccharomyces Genome Database phenotype annotations

Genes whose perturbation gives this phenotype (5):
- PBS2 (mitogen-activated protein kinase kinase PBS2): null, homozygous diploid, phosphorylation of Hog1p in response to valproic acid treatment is reduced relative to wt PMID:27734932
- SSK2 (mitogen-activated protein kinase kinase kinase SSK2): null, homozygous diploid, phosphorylation of Hog1p in response to valproic acid treatment is reduced relative to wt PMID:27734932
- MSB2 (Msb2p): null, homozygous diploid, phosphorylation of Hog1p in response to valproic acid treatment is reduced relative to wt PMID:27734932
- SSK22 (mitogen-activated protein kinase kinase kinase SSK22): null, homozygous diploid, phosphorylation of Hog1p in response to valproic acid treatment is reduced relative to wt PMID:27734932
- SSK1 (mitogen-activated protein kinase kinase kinase SSK1): null, homozygous diploid, phosphorylation of Hog1p in response to valproic acid treatment is reduced relative to wt PMID:27734932

Parent terms: is a protein/peptide modification: decreased
